# Noc1p-Noc2p complex

Organism: Saccharomyces cerevisiae S288C
Source: Gene Ontology annotations
Aspect: cellular component
Evidence codes: IBA biological aspect of ancestor; IDA direct assay; IPI physical interaction

A heterodimer associated with 90S and 66S preribosomes. Predominantly, but not exclusively, nucleolar; involved in ribosomal large subunit biogenesis.

Genes annotated directly (2):
- MAK21 (RNA-binding ribosome biosynthesis protein MAK21): part of, IDA PMID:11371346; IPI PMID:11371346
- NOC2 (mRNA-binding ribosome synthesis protein NOC2): part of, IDA PMID:11371346; IPI PMID:11371346; IBA

Identifier: GO:0030690
Parent terms: is a Noc complex; part of 90S preribosome; part of preribosome, large subunit precursor
